# STK24 (serine/threonine kinase 24)

Organism: Homo sapiens
Source: KEA3, mentha library
Content: binding partners from mentha

Interacting proteins (69):
AHSA1, ALDH7A1, APOD, ASNS, ATP6V1C2, CCT2, CCT3, CCT4, CCT5, CCT6A, CCT7, CCT8, CDC5L, CDH1, CEP135, CEP19, CTTNBP2, CTTNBP2NL, DDX5, DSP, DYNLL1, EIF5, ELAVL1, ERBB2, EWSR1,
FABP5, FGFR1OP2, G3BP2, HNRNPA3, HNRNPH3, HSCB, JPH3, LRRK2, MAGIX, MATR3, MCC, MOB4, NEDD4, PDCD10, PDCD6IP, PPP1CA, PPP2CA, PPP2CB, PPP2R1A, PPP2R1B, PRCP, PROSER2, RPL12, SCPEP1, SIKE1,
SLMAP, STK11, STK24, STK25, STK26, STRIP1, STRIP2, STRN, STRN3, STRN4, SYNCRIP, TBCB, TCP1, TLK2, TRAF3IP3, TUBB, VAV2, VCL, ZBTB24
